Organism: Drosophila melanogaster
Source: FlyEnrichr library GO Cellular Component 2018
Set type: genes annotated to a Gene Ontology cellular component

Genes (18):
alpha-Spec, alphaTub67C, Arv1, beta-Spec, brat, Cortactin, Khc, Klp10A, kst, l(2)gl, pnut, RhoGEF2, Septin1, Septin2, Septin4, Septin5, spdo, tum

Set: cell cortex part (GO:0044448)
